# G protein-coupled photoreceptor activity

Organism: Macaca mulatta
Source: Gene Ontology annotations
Aspect: molecular function
Evidence codes: IBA biological aspect of ancestor; IEA electronic annotation

Combining with incidental electromagnetic radiation, particularly visible light, and transmitting the signal across the membrane by activating an associated G-protein; promotes the exchange of GDP for GTP on the alpha subunit of a heterotrimeric G-protein complex.

Genes annotated directly: enables, IBA; IEA (5):
OPN1LW, OPN1MW, OPN3, OPN4, OPN5

Genes annotated directly: enables, IBA (4):
RHO, OPN1SW, RGR, RRH

Identifier: GO:0008020
Synonyms: G protein coupled photoreceptor activity; G-protein coupled photoreceptor activity; photoreceptor activity, G-protein coupled
Parent terms: is a G protein-coupled receptor activity; is a photoreceptor activity
